# nucleotide biosynthetic process

Organism: Xenopus tropicalis
Source: Gene Ontology annotations
Aspect: biological process
Evidence codes: IEA electronic annotation

The chemical reactions and pathways resulting in the formation of nucleotides, any nucleoside that is esterified with (ortho)phosphate or an oligophosphate at any hydroxyl group on the glycose moiety; may be mono-, di- or triphosphate; this definition includes cyclic-nucleotides (nucleoside cyclic phosphates).

Genes annotated directly: acts upstream of or within, IEA (5):
nmnat1 prps1 prps2 prpsap1 prpsap2

Further genes annotated to more specific terms (117):
- aprt (adenine phosphoribosyltransferase)
- ido2 (indoleamine 2,3-dioxygenase 2)
- upp1 (uridine phosphorylase 1)
- aspdh (aspartate dehydrogenase domain containing)
- atp5f1b (ATP synthase F1 subunit beta)
- ppat (phosphoribosyl pyrophosphate amidotransferase)
- atp5pf (ATP synthase peripheral stalk subunit F6)
- nadk2 (NAD kinase 2, mitochondrial)
- LOC100489435
- rrm1 (ribonucleotide reductase M1)
- LOC101732477 (atrial natriuretic peptide receptor 2)
- adcy5 (adenylate cyclase 5)
- impdh1 (inosine monophosphate dehydrogenase 1)
- mt-atp8
- gucy1b2 (guanylate cyclase 1, soluble, beta 2)
- LOC101732945 (atrial natriuretic peptide receptor 2)
- gart (phosphoribosylglycinamide formyltransferase, phosphoribosylglycinamide synthetase, phosphoribosylaminoimidazole synthetase)
- npr1 (natriuretic peptide receptor 1)
- umps (uridine monophosphate synthetase)
- ak9 (adenylate kinase 9)
- gucy1a1 (guanylate cyclase 1 soluble subunit alpha 1)
- atp5mc3 (ATP synthase membrane subunit c locus 3)
- adcy6 (adenylate cyclase 6)
- upp2 (uridine phosphorylase 2)
- nmnat2 (nicotinamide nucleotide adenylyltransferase 2)
- ak4 (adenylate kinase 4)
- ak1 (adenylate kinase 1)
- adcy4 (adenylate cyclase 4)
- tyms (thymidylate synthetase)
- atic (5-aminoimidazole-4-carboxamide ribonucleotide formyltransferase/IMP cyclohydrolase)
- nppc (natriuretic peptide C)
- ampd3 (adenosine monophosphate deaminase 3)
- atp5pd (ATP synthase peripheral stalk subunit d)
- gucy1b1 (guanylate cyclase 1 soluble subunit beta 1)
- hprt1 (hypoxanthine phosphoribosyltransferase 1)
- dut (deoxyuridine triphosphatase)
- dtymk (deoxythymidylate kinase)
- mt-atp6
- mtnap1 (mitochondrial nuclei associated protein 1)
- nme7 (NME/NM23 family member 7)
- tk1 (thymidine kinase 1)
- LOC116407971
- gucy2g (guanylate cyclase 2G)
- qprt (quinolinate phosphoribosyltransferase)
- atp5f1c (ATP synthase F1 subunit gamma)
- cmpk2 (cytidine monophosphate (UMP-CMP) kinase 2, mitochondrial)
- LOC100145149
- ctps2 (CTP synthase 2)
- nadsyn1 (NAD synthetase 1)
- atp5f1e (ATP synthase F1 subunit epsilon)
- dnajc27 (DnaJ heat shock protein family (Hsp40) member C27)
- kars1 (lysyl-tRNA synthetase 1)
- nme2 (NME/NM23 nucleoside diphosphate kinase 2)
- adk (adenosine kinase)
- LOC116408752 (trifunctional purine biosynthetic protein adenosine-3-like)
- gucy1a2 (guanylate cyclase 1, soluble, alpha 2)
- nme5 (NME/NM23 family member 5)
- ak3 (adenylate kinase 3)
- gucy2d (guanylate cyclase 2D, membrane (retina-specific))
- gucy2c (guanylate cyclase 2C)
- haao (3-hydroxyanthranilate 3,4-dioxygenase)
- atp5me (ATP synthase membrane subunit e)
- nme3 (NME/NM23 nucleoside diphosphate kinase 3)
- adcy7 (adenylate cyclase 7)
- ampd1 (adenosine monophosphate deaminase 1)
- adcy1 (adenylate cyclase 1 (brain))
- kmo (kynurenine 3-monooxygenase (kynurenine 3-hydroxylase))
- naprt (nicotinate phosphoribosyltransferase)
- LOC100485140 (trifunctional purine biosynthetic protein adenosine-3)
- flad1 (flavin adenine dinucleotide synthetase 1)
- dctd (dCMP deaminase)
- LOC100496629 (uncharacterized LOC100496629)
- gucy2dl (retinal guanylyl cyclase 2 like)
- atp5pb (ATP synthase peripheral stalk-membrane subunit b)
- atp5mc2 (ATP synthase membrane subunit c locus 2)
- pfas (phosphoribosylformylglycinamidine synthase)
- npr2 (natriuretic peptide receptor 2)
- nampt (nicotinamide phosphoribosyltransferase)
- ampd2 (adenosine monophosphate deaminase 2)
- nudt2 (nudix hydrolase 2)
- uck2 (uridine-cytidine kinase 2)
- ATP6 (ATP synthase F0 subunit 6)
- atp5mg (ATP synthase membrane subunit g)
- paics (phosphoribosylaminoimidazole carboxylase and phosphoribosylaminoimidazolesuccinocarboxamide synthase)
- adcy8 (adenylate cyclase 8 (brain))
- papss2 (3'-phosphoadenosine 5'-phosphosulfate synthase 2)
- rfk (riboflavin kinase)
- impdh2 (IMP (inosine 5'-monophosphate) dehydrogenase 2)
- cad (carbamoyl-phosphate synthetase 2, aspartate transcarbamylase, and dihydroorotase)
- ak2 (adenylate kinase 2)
- afmid (arylformamidase)
- pnp (purine nucleoside phosphorylase)
- adcy9 (adenylate cyclase 9)
- paics.2 (phosphoribosylaminoimidazole carboxylase, phosphoribosylaminoimidazole succinocarboxamide synthetase, gene 2)
- nme4 (NME/NM23 nucleoside diphosphate kinase 4)
- uck1 (uridine-cytidine kinase 1)
- atp5po (ATP synthase peripheral stalk subunit OSCP)
- adss2 (adenylosuccinate synthase 2)
- atp5f1d (ATP synthase F1 subunit delta)
- nme6 (NME/NM23 nucleoside diphosphate kinase 6)
- ctps1 (CTP synthase 1)
- atp5mf (ATP synthase membrane subunit f)
- cmpk1 (cytidine monophosphate (UMP-CMP) kinase 1, cytosolic)
- atp5f1a (ATP synthase F1 subunit alpha)
- papss1 (3'-phosphoadenosine 5'-phosphosulfate synthase 1)
- kynu (kynureninase)
- aprtl (adenine phosphoribosyltransferase like)
- gmps (guanine monophosphate synthase)
- nppb (natriuretic peptide B)
- nme9 (NME/NM23 family member 9)
- adss1 (adenylosuccinate synthase 1)
- nadk (NAD kinase)
- uckl1 (uridine-cytidine kinase 1-like 1)
- adsl (adenylosuccinate lyase)
- mthfd1 (methylenetetrahydrofolate dehydrogenase (NADP+ dependent) 1, methenyltetrahydrofolate cyclohydrolase, formyltetrahydrofolate synthetase)
- gucy2f (guanylate cyclase 2F, retinal)
- dhodh (dihydroorotate dehydrogenase (quinone))

Identifier: GO:0009165
Synonyms: nucleotide anabolism; nucleotide biosynthesis; nucleotide formation; nucleotide synthesis
Parent terms: is a nucleotide metabolic process; is a nucleoside phosphate biosynthetic process
Child terms with annotated genes: purine nucleotide biosynthetic process (99); pyrimidine nucleotide biosynthetic process (26); cyclic nucleotide biosynthetic process (25); ribonucleotide biosynthetic process (93); 2'-deoxyribonucleotide biosynthetic process (7); diadenosine polyphosphate biosynthetic process (1); pyridine nucleotide biosynthetic process (15); nucleotide salvage (18); flavin adenine dinucleotide biosynthetic process (1)
